# WP_NUCLEOSOME_REMODELING_COMPLEX

Organism: Homo sapiens
Source: MSigDB 2026.2.Hs, WikiPathways

Nucleosome remodeling complex

Members (33):
XRCC5, ASF1B, XRCC6, H4C1, CHAF1A, H4C11, PCNA, H4C12, H4C8, SSRP1, H4C5, IPO4, H4C6, NASP, H4C9, DAXX, H4C13, H4C15, NAP1L1, H4C14, H4C2, RBBP4, ASF1A, H4C4, PRKDC,
H4C3, SUPT16H, CHAF1B, SMIM40, MCM2, CHEK2, H4C16, HAT1

Exact source: WP5572
